Organism: Homo sapiens
Source: Probes & Drugs

Targets (4):
- PNMT (phenylethanolamine N-methyltransferase): biochemical pActivity 6.51
- ADRA2A (adrenoceptor alpha 2A): biochemical pActivity 6.66
- ADRA2B (adrenoceptor alpha 2B): biochemical pActivity 6.66
- ADRA2C (adrenoceptor alpha 2C): biochemical pActivity 6.66

Compound: PD007208
